Organism: Mus musculus
Source: Alliance of Genome Resources disease annotations
Evidence codes: IEA electronic annotation

Associated genes (1):
- Aldh18a1 (aldehyde dehydrogenase 18 family, member A1): implicated via orthology, IEA based on ALDH18A1 (Hsa)

Disease: autosomal recessive cutis laxa type IIIA
A autosomal recessive cutis laxa type III that has material basis in homozygous mutation in the ALDH18A1 gene on chromosome 10q24.
Identifier: DOID:0070132
Synonyms: ALDH18A1-RELATED DE BARSY SYNDROME; ARCL3A; CUTIS LAXA-CORNEAL CLOUDING-OLIGOPHRENIA SYNDROME; DE BARSY SYNDROME A
Parent terms: is a autosomal recessive cutis laxa type III
